# ATF6 (activating transcription factor 6)

Organism: Homo sapiens
Source: ChEA3, Enrichr query co-occurrence library
Content: the 300 genes that most often appear with the factor in gene lists submitted for enrichment analysis

Co-occurring genes (299):
NCOA3, BHLHE40, EGR1, CDKN1A, HOOK2, TRAF3, EPRS1, JUN, FOS, STAT1, PDPK1, DDR2, DDIT4, RGS2, SMAD3, CTDSP2, HIF1A, CD44, NR3C1, PXDN, ITM2C, CCND1, FOXO3, MYC, HHAT,
ARID5B, GADD45B, KLF6, POLR1G, NFE2L2, GADD45A, PRKCSH, ZMIZ1, PRNP, LAMC1, ATF3, NRIP1, APP, DUSP6, TRIB1, XBP1P1, DUSP12, JUNB, NIBAN1, AURKB, GLRX, FOSL2, INSIG1, TIPARP, TXNIP,
HOOK1, BTG2, ETS1, HSPA5, ZFP36, BCL2, GRN, SERPINB8, STAT3, ATP1B1, NFKBIA, FANCA, TGFBR2, MRTFA, MBNL1, LPP, FYN, CBLB, CREG1, PKN1, PITRM1, CELSR1, SLC38A2, FNDC3B, NFIL3,
SOAT2, TCF7L2, TSC22D3, CREB1, COLEC11, CLIC4, CEMIP2, PIK3R1, RAB31, IGF2R, IER3, CEBPB, SLC1A4, LGMN, EDEM1, TIMP2, EFNA2, IQGAP1, IL6ST, CD55, ARHGEF12, MTHFD2, DNPEP, ARL4C, LRIG1,
ITPR1, ATXN1, ERO1A, MEF2C, TFRC, VIM, POLR1B, MAT2A, UTRN, CLTC, MACF1, JAK1, ID2, TXNRD1, SGK1, NFIA, KIF1B, IVNS1ABP, CAMSAP2, GATD3, FAT1, IGF1R, ROCK2, AKT3, TRIB3,
HERPUD1, SQSTM1, ELOVL6, ATP11B, CFLAR, GNPDA1, CXCR4, CPEB4, BCL6, BMPR2, CSRP1, HMOX1, ICAM1, HSPA8, DLEC1, AARS1, ATP2B4, KDM5B, PFKFB3, HIVEP2, FLNB, SESN1, CEBPD, PMAIP1, ADAM10,
PBX1, RERE, CCND2, THBS1, SLC7A5, PRKCA, NFKB1, EPAS1, ABCA1, ATP2B1, EIF1, VEGFA, CTSB, GLUL, SOCS2, NRP1, EXT1, ATP2A2, MEF2A, FOXP1, JMJD1C, PTPRJ, CDK6, SPEN, NUCB2,
ALCAM, FHL2, SH3GLB1, KLF9, FOXO1, ERRFI1, SATB1, HECA, NDRG1, ASNS, HOMER2, ELL2, PTEN, SPRED2, PARP1, KLF4, CAB39, ATP1A1, CITED2, DUSP3, SLC2A1, PLA2G4A, IRF2BP2, MBNL2, SLC38A1,
CHD6, HNRNPU, CSNK1A1, AHNAK, GNAI2, PRRC2C, MAP4K4, DUSP4, GSK3B, FEM1C, ST3GAL5, SORT1, BTG1, EDEM3, SOX4, MEF2D, RORA, PTGS2, HSPA4, HMGCR, ELK4, VAV3, AFF1, LDLR, TIAM1,
MXI1, CHAC1, GNAS, MCL1, SNX13, MAN2A1, DUSP5, PHLDA1, MDM2, NAMPT, KLF10, E2F2, FAM20B, PAFAH1B1, TMED10, CAT, TBL1XR1, CELF2, MYCBP2, SOAT1, PTP4A1, SULF2, ARHGAP26, NUCKS1, IRS2,
DPYSL2, FADS1, PTPRC, ARHGEF2, APOE, B3GNT2, RREB1, GFOD1, JARID2, KDM3A, KLF13, HSP90B1, ZFP36L1, ATF4, LCOR, DNAJC3, ASAP1, NFKBIZ, MAN1A2, PTK2B, EPHA4, S100A4, RTN4, ETS2, FKBP5,
ZEB1, CTSL, RUNX1, NR4A1, CHD2, TRAK2, B2M, DHRS3, MT2A, PCK2, WNK1, CRIM1, ACTR3, PTPN1, NR4A2, PTPRF, SEL1L, ACTN1, MELTF, PPARG, ABHD2, EIF5, MYO5A, KAT6B
